Organism: Escherichia coli K-12
Source: Gene Ontology annotations
Aspect: molecular function
Evidence codes: IEA electronic annotation

Genes annotated directly (1):
- yiaK (2,3-diketo-L-gulonate reductase): enables, IEA

GO term: 3-dehydro-L-gulonate 2-dehydrogenase activity
Catalysis of the reaction: 3-dehydro-L-gulonate + NAD(P)+ = (4R,5S)-4,5,6-trihydroxy-2,3-dioxohexanoate + NAD(P)H + H+.
Identifier: GO:0047559
Parent terms: is a oxidoreductase activity, acting on the CH-OH group of donors, NAD or NADP as acceptor
